microRNA set: KDF1
Species: Homo sapiens
Database: miEAA, miRTarBase mature

microRNAs (1):
- hsa-miR-335-5p
